# regulation of circadian sleep/wake cycle, sleep

Organism: Drosophila melanogaster
Source: Gene Ontology annotations
Aspect: biological process
Evidence codes: IMP mutant phenotype; TAS traceable author statement

Any process that modulates the frequency, rate or extent of sleep; a readily reversible state of reduced awareness and metabolic activity that occurs periodically in many animals.

Genes annotated directly (19):
- CrebB (Cyclic-AMP response element binding protein B): involved in, TAS PMID:12486704; TAS PMID:12626480
- mir-276b (mir-276b stem loop): involved in, IMP PMID:33131172
- Pka-C1 (Protein kinase, cAMP-dependent, catalytic subunit 1): involved in, IMP PMID:16753559
- cyc (cycle): involved in, IMP PMID:12015603; TAS PMID:12486704; TAS PMID:12626480; IMP PMID:16753559
- inc (insomniac): involved in, IMP PMID:23055946
- mir-276a (mir-276a stem loop): involved in, IMP PMID:33337563
- Cul3 (Cullin 3): involved in, IMP PMID:23055946
- Sh (Shaker): involved in, IMP PMID:16753559
- cry (cryptochrome): involved in, IMP PMID:25148297
- tim (timeless): involved in, IMP PMID:12015603; IMP PMID:25148297
- per (period): involved in, IMP PMID:12015603; IMP PMID:25325457
- speck (speck): involved in, TAS PMID:12486704
- lncRNA:yar (yellow-achaete intergenic RNA): involved in, IMP PMID:21775470
- qvr (quiver): involved in, IMP PMID:18635795
- TfAP-2 (Transcription factor AP-2): involved in, IMP PMID:27829368
- Clk (Clock): involved in, IMP PMID:12015603
- Hsp83 (Heat shock protein 83): involved in, IMP PMID:12015603; TAS PMID:12486704
- 5-HT1A (5-hydroxytryptamine (serotonin) receptor 1A): involved in, IMP PMID:16753559
- Trhn (Tryptophan hydroxylase neuronal): involved in, IMP PMID:16753559

Further genes annotated to more specific terms (21):
- Acer (Angiotensin-converting enzyme-related)
- bgm (bubblegum)
- BTBD9 (BTB (POZ) domain containing 9)
- cue (cueball)
- Dop1R2 (Dopamine 1-like receptor 2)
- EcR (Ecdysone receptor)
- Ets96B (Ets96B)
- Fbxl4 (F box and leucine-rich-repeat gene 4)
- Hk (Hyperkinetic)
- hll (heimdall)
- homer (homer)
- Ih (I[[h]] channel)
- InR (Insulin-like receptor)
- mir-92a (mir-92a stem loop)
- mld (molting defective)
- Nca (Neurocalcin)
- sand (sandman)
- Shab (Shaker cognate b)
- SIFa (SIFamide)
- trsn (translin)
- wake (wide awake)

Identifier: GO:0045187
Synonyms: regulation of sleep
Parent terms: is a regulation of circadian sleep/wake cycle
Regulates: regulates circadian sleep/wake cycle, sleep
Child terms with annotated genes: negative regulation of circadian sleep/wake cycle, sleep (5); positive regulation of circadian sleep/wake cycle, sleep (18)
